neutrophil - Bone Marrow
Homo sapiens, Enrichr library HuBMAP ASCTplusB augmented 2022

Set type: marker genes of a cell type
Resource: https://hubmapconsortium.github.io/ccf-asct-reporter/

Genes (100):
- FCGR1BP (Fc gamma receptor Ib, pseudogene)
- HCAR2 (hydroxycarboxylic acid receptor 2)
- PADI2 (peptidyl arginine deiminase 2)
- NFAM1 (NFAT activating protein with ITAM motif 1)
- FOLR3 (folate receptor gamma)
- SLCO4C1 (solute carrier organic anion transporter family member 4C1)
- LTF (lactotransferrin)
- ACP3 (acid phosphatase 3)
- GJB6 (gap junction protein beta 6)
- PILRA (paired immunoglobin like type 2 receptor alpha)
- CEACAM6 (CEA cell adhesion molecule 6)
- APOBEC3A (apolipoprotein B mRNA editing enzyme catalytic subunit 3A)
- CAMP (cathelicidin antimicrobial peptide)
- DYSF (dysferlin)
- S100A9 (S100 calcium binding protein A9)
- LILRA5 (leukocyte immunoglobulin like receptor A5)
- ANXA3 (annexin A3)
- MMP8 (matrix metallopeptidase 8)
- LILRA1 (leukocyte immunoglobulin like receptor A1)
- HCK (HCK proto-oncogene, Src family tyrosine kinase)
- GPR84 (G protein-coupled receptor 84)
- OSCAR (osteoclast associated Ig-like receptor)
- PSTPIP1 (proline-serine-threonine phosphatase interacting protein 1)
- S100A8 (S100 calcium binding protein A8)
- LILRA6 (leukocyte immunoglobulin like receptor A6)
- TREM1 (triggering receptor expressed on myeloid cells 1)
- CYBB (cytochrome b-245 beta chain)
- CXCR2 (C-X-C motif chemokine receptor 2)
- IL1R2 (interleukin 1 receptor type 2)
- BPI (bactericidal permeability increasing protein)
- MMP25 (matrix metallopeptidase 25)
- CDA (cytidine deaminase)
- CLEC4D (C-type lectin domain family 4 member D)
- LILRB3 (leukocyte immunoglobulin like receptor B3)
- MNDA (myeloid cell nuclear differentiation antigen)
- CD177 (CD177 molecule)
- FCGR3B (Fc gamma receptor IIIb)
- IL1RN (interleukin 1 receptor antagonist)
- NCF2 (neutrophil cytosolic factor 2)
- FGR (FGR proto-oncogene, Src family tyrosine kinase)
- ADGRE3 (adhesion G protein-coupled receptor E3)
- CD300LB (CD300 molecule like family member b)
- APOBR (apolipoprotein B receptor)
- AQP9 (aquaporin 9)
- C5AR1 (complement C5a receptor 1)
- IPCEF1 (interaction protein for cytohesin exchange factors 1)
- F5 (coagulation factor V)
- CXCR1 (C-X-C motif chemokine receptor 1)
- CDH23 (cadherin related 23)
- NCF1B (neutrophil cytosolic factor 1B (pseudogene))
- HP (haptoglobin)
- CLEC12A (C-type lectin domain family 12 member A)
- P2RY13 (purinergic receptor P2Y13)
- ITGAM (integrin subunit alpha M)
- ARG1 (arginase 1)
- CD14 (CD14 molecule)
- CLEC4E (C-type lectin domain family 4 member E)
- LCN2 (lipocalin 2)
- ALOX5 (arachidonate 5-lipoxygenase)
- ORM1 (orosomucoid 1)
- C3AR1 (complement C3a receptor 1)
- MPEG1 (macrophage expressed 1)
- TCN1 (transcobalamin 1)
- CA4 (carbonic anhydrase 4)
- CYP4F3 (cytochrome P450 family 4 subfamily F member 3)
- STX11 (syntaxin 11)
- LILRA3 (leukocyte immunoglobulin like receptor A3)
- SIRPB1 (signal regulatory protein beta 1)
- LILRB2 (leukocyte immunoglobulin like receptor B2)
- FPR1 (formyl peptide receptor 1)
- CEACAM3 (CEA cell adhesion molecule 3)
- S100P (S100 calcium binding protein P)
- ADGRE1 (adhesion G protein-coupled receptor E1)
- MCEMP1 (mast cell expressed membrane protein 1)
- SERPINA1 (serpin family A member 1)
- CHIT1 (chitinase 1)
- FPR2 (formyl peptide receptor 2)
- CRISP3 (cysteine rich secretory protein 3)
- MGAM (maltase-glucoamylase)
- ANKRD22 (ankyrin repeat domain 22)
- ADGRG3 (adhesion G protein-coupled receptor G3)
- BTNL8 (butyrophilin like 8)
- TLR8 (toll like receptor 8)
- CEACAM8 (CEA cell adhesion molecule 8)
- MMP9 (matrix metallopeptidase 9)
- LRRC25 (leucine rich repeat containing 25)
- CD101 (CD101 molecule)
- PLBD1 (phospholipase B domain containing 1)
- S100A12 (S100 calcium binding protein A12)
- VNN2 (vanin 2)
- FCN1 (ficolin 1)
- NLRC4 (NLR family CARD domain containing 4)
- NCF1 (neutrophil cytosolic factor 1)
- SIGLEC9 (sialic acid binding Ig like lectin 9)
- RETN (resistin)
- GLT1D1 (glycosyltransferase 1 domain containing 1)
- PGLYRP1 (peptidoglycan recognition protein 1)
- HK3 (hexokinase 3)
- IL18RAP (interleukin 18 receptor accessory protein)
- FCGR1A (Fc gamma receptor Ia)
